Organism: Bos taurus
Source: Gene Ontology annotations
Aspect: biological process
Evidence codes: IBA biological aspect of ancestor; IEA electronic annotation; IMP mutant phenotype; ISS sequence or structural similarity

Genes annotated directly (3):
- GPR137 (G protein-coupled receptor 137): involved in, IMP PMID:31173907
- S1PR1 (sphingosine-1-phosphate receptor 1): involved in, ISS; IEA
- SIGLEC15 (sialic acid binding Ig like lectin 15): involved in, IBA

Further genes annotated to more specific terms (13):
- CARTPT (CART prepropeptide)
- DCSTAMP (dendrocyte expressed seven transmembrane protein)
- DEF8 (differentially expressed in FDCP 8 homolog)
- DLK1 (delta like non-canonical Notch ligand 1)
- DUSP18 (dual specificity phosphatase 18)
- FCGR3A (Fc fragment of IgG, low affinity IIIa, receptor (CD16a))
- GPR137B (G protein-coupled receptor 137B)
- MC4R (melanocortin 4 receptor)
- PLEKHM1 (pleckstrin homology and RUN domain containing M1)
- RUFY4 (RUN and FYVE domain containing 4)
- SYK (spleen associated tyrosine kinase)
- TNFSF11 (TNF superfamily member 11)
- UBASH3B (ubiquitin associated and SH3 domain containing B)

GO term: regulation of bone resorption
Any process that modulates the frequency, rate or extent of bone tissue loss (resorption).
Identifier: GO:0045124
Parent terms: is a regulation of bone remodeling
Regulates: regulates bone resorption
Child terms with annotated genes: negative regulation of bone resorption (5); positive regulation of bone resorption (9)
